Organism: Saccharomyces cerevisiae S288C
Source: Saccharomyces Genome Database phenotype annotations

Genes whose perturbation gives this phenotype (9):
- ATP2 (F1F0 ATP synthase subunit beta): null, classical genetics PMID:26024642
- CIT1 (citrate (Si)-synthase CIT1): null, classical genetics PMID:26024642
- COR1 (ubiquinol--cytochrome-c reductase subunit COR1): null, classical genetics PMID:26024642
- NDI1 (NADH-ubiquinone reductase (H(+)-translocating) NDI1): null, classical genetics PMID:26024642
- POS5 (NADH kinase): null, classical genetics PMID:26024642
- QCR6 (ubiquinol--cytochrome-c reductase subunit 6): null, classical genetics PMID:26024642
- QCR8 (ubiquinol--cytochrome-c reductase subunit 8): null, classical genetics PMID:26024642
- RIP1 (ubiquinol--cytochrome-c reductase catalytic subunit RIP1): null, classical genetics PMID:26024642
- SDH4 (succinate dehydrogenase membrane anchor subunit SDH4): null, classical genetics PMID:26024642

Phenotype: resistance to chemicals: increased (auranofin)
Parent terms: is a resistance to chemicals: increased
